Oropharyngeal squamous cell carcinoma
Homo sapiens, Human Phenotype Ontology gene annotations

A squamous cell carcinoma that originates in the oropharnyx.

Identifier: HP:0012182
Parent terms: is a Squamous cell carcinoma

Genes with this phenotype in their diseases (6):
- NUTM1 (NUT midline carcinoma family member 1): NUT midline carcinoma (ORPHA:443167, frequent)
- ATR (ATR checkpoint kinase): familial cutaneous telangiectasia and oropharyngeal predisposition cancer syndrome (OMIM:614564, 10/23)
- STAT1 (signal transducer and activator of transcription 1): STAT1-related autoimmune enteropathy and endocrinopathy-susceptibility to chronic infections syndrome (ORPHA:391487, occasional)
- DKC1 (dyskerin pseudouridine synthase 1): dyskeratosis congenita, X-linked (OMIM:305000, 1/3)
- CDKN2A (cyclin dependent kinase inhibitor 2A): melanoma-pancreatic cancer syndrome (OMIM:606719)
- BRD4 (bromodomain containing 4): NUT midline carcinoma (ORPHA:443167, frequent)
